Organism: Homo sapiens
Source: DSigDB
Evidence: ChEMBL activity

Targets (1):
- ALDH1A1 (aldehyde dehydrogenase 1 family member A1): Potency 2818.4 nM

Compound: phenylglyoxal
